TG(22:2(13Z,16Z)/20:2n6/20:4(8Z,11Z,14Z,17Z))
Homo sapiens, Harmonizome dataset HMDB Metabolites of Enzymes

Link: http://www.hmdb.ca/metabolites/HMDB54516
Set type: metabolite
Association: protein-metabolite associations by manual literature curation
Measurement: association by literature curation

Genes (34):
PLB1 APOA1 PNLIP APOB CETP P4HB LIPC MOGAT2 CPT1B MTTP LPL PNLIPRP1 SLC27A1 APOE DGAT2 LIPG LIPA PNPLA4 MGLL CES1 MOGAT3 CD36 PNPLA3 APOC3 LIPE
DGAT1 CEL CPT2 CPT1A APOA5 MOGAT1 PNLIPRP2 LIPF APOA4
